Prune belly syndrome
Homo sapiens, Orphanet rare diseases and associated genes

A rare lower urinary tract obstruction (LUTO) characterized by varying degrees of an enlarged urinary bladder, dilated ureters, hydronephrosis, and poorly contractile and disorganized detrusor and ureteral smooth muscle, in association with hypoplastic or absent midline abdominal skeletal musculature, and bilaterally undescended testes in males.

Identifier: ORPHA:2970
Parent terms: is a Fetal lower urinary tract obstruction

Associated genes (1):
- CHRM3 (cholinergic receptor muscarinic 3): disease-causing germline mutation(s) (loss of function), PMID:22077972
